Organism: Aspergillus nidulans FGSC A4
Source: Gene Ontology annotations
Aspect: biological process
Evidence codes: IBA biological aspect of ancestor; IDA direct assay; IEA electronic annotation; IMP mutant phenotype

Genes annotated directly (2):
- tubA: acts upstream of or within, IMP PMID:6381507
- alpA (protein alpA): involved in, IBA; IEA | acts upstream of or within, IDA PMID:24101725

Further genes annotated to more specific terms (9):
AN1361, ANIA_01005, ANIA_02176, ANIA_03062, ANIA_04867, ANIA_05873, ANIA_08120, mipA, nudE

GO term: microtubule polymerization
The addition of tubulin heterodimers to one or both ends of a microtubule.
Identifier: GO:0046785
Synonyms: microtubule assembly
Parent terms: is a microtubule polymerization or depolymerization; is a protein polymerization; is a supramolecular fiber organization
Child terms with annotated genes: microtubule nucleation (9)
